# Hdac3 (histone deacetylase 3)

Organism: Mus musculus
Source: RegNetwork

Targets (177):
Adipoq, Arid1b, Arl3, Atf3, Aurka, Birc5, Calm2, Capn6, Ccnd1, Ccnd3, Cd36, Cdc16, Cdk1, Cdk19, Cdk8, Cebpa, Cebpb, Clasp1, Dzip3, Emd, Ep300, Fabp1, Fabp4, Foxp3, Glis2,
Gtf2i, H2ab1, H2ab2, H2ab3, H2ac1, H2ac10, H2ac11, H2ac12, H2ac13, H2ac15, H2ac18, H2ac19, H2ac20, H2ac21, H2ac22, H2ac23, H2ac25, H2ac4, H2ac6, H2ac7, H2ac8, H2afb1, H2aj, H2al1a, H2al1b,
H2al1c, H2al1d, H2al1e, H2al1f, H2al1g, H2al1h, H2al1i, H2al1j, H2al1k, H2al1m, H2al1n, H2al1o, H2al2b, H2al2c, H2ax, H2az1, H2az2, H2bc1, H2bc11, H2bc12, H2bc13, H2bc14, H2bc15, H2bc18, H2bc21,
H2bc22, H2bc23, H2bc24, H2bc26, H2bc27, H2bc3, H2bc4, H2bc6, H2bc7, H2bc8, H2bc9, H2bl1, H2bw2, Hdac4, Hdac7, Hdac9, Hif1a, Hist1h2ap, Insm1, Jdp2, Jun, Kif18a, Klf5, Klf6, Klhl21,
Kntc1, Lpl, Lyn, Macroh2a1, Macroh2a2, Maml1, Maml3, Med1, Med10, Med11, Med12, Med13, Med13l, Med14, Med15, Med16, Med17, Med18, Med19, Med21, Med23, Med25, Med26, Med27, Med30,
Med31, Med4, Med7, Ms4a2, Ncoa3, Ncoa6, Ncor1, Neil2, Nfkbia, Notch1, Npas2, Nr1d1, Nr2e1, Nusap1, Pafah1b1, Pck1, Plin1, Plk1, Polb, Pparg, Ppargc1a, Prdm4, Prox1, Rac1, Runx2,
Rxra, Septin2, Sin3b, Ska1, Ska3, Slc2a4, Smarca4, Smarcd3, Smyd1, Snw1, Sox2, Sp1, Spag5, Tbl1xr1, Tgfb1, Tgs1, Tnf, Tpx2, Tubg1, Tubg2, Tubgcp3, Wdtc1, Wnt1, Wnt10b, Zbtb7c,
Zfp521, Zw10
